# increased cell population proliferation in brain

Organism: Xenopus tropicalis
Source: Xenbase phenotype annotations

An increased occurrence of cell population proliferation in brain.

Genes whose perturbation gives this phenotype (2):
- rb1 (retinoblastoma 1): CRISPR PMID:27739525
- rbl1 (retinoblastoma-like 1): CRISPR PMID:27739525

Identifier: XPO:0135066
